Organism: Xenopus laevis
Source: Alliance of Genome Resources disease annotations
Evidence codes: IEA electronic annotation

Associated genes (2):
- ankrd11.L (ankyrin repeat domain 11 L homeolog): implicated via orthology, IEA based on ANKRD11 (Hsa)
- ankrd11.S (ankyrin repeat domain 11 S homeolog): implicated via orthology, IEA based on ANKRD11 (Hsa)

Disease: KBG syndrome
A syndrome that is characterized by short stature, moderate to severe degrees of mental retardation, developmental abnormalities of the limbs, bones of the spine (vertebrae), extremities, and/or underdevelopment of the bones of the skeleton.
Identifier: DOID:14780
Synonyms: KBGS; Short stature, characteristic facies, macrodontia, mental retardation, and skeletal anomalies
Parent terms: is a spinal disease; is a bone development disease; is a intellectual disability; is a syndrome; is a Facies; is a Multiple Abnormalities; is a Tooth Abnormalities
